Organism: Rattus norvegicus
Source: Rat Genome Database disease ontology annotations
Evidence codes: ISO sequence orthology

Genes annotated directly (1):
- Mecp2 (methyl CpG binding protein 2): ISO from OMIM; ISO from ClinVar PMID:10232754; ISO from ClinVar PMID:10508514; 2 more

Disease: severe congenital encephalopathy due to MECP2 mutation
A brain disease characterized by severe neonatal encephalopathy, developmental delay, and microcephaly that has material basis in hemizygous mutation in the MECP2 gene on chromosome Xq28.
Identifier: DOID:0111932
Synonyms: MECP2-related severe neonatal encephalopathy; neonatal severe encephalopathy; neonatal severe encephalopathy due to MECP2 mutation; neonatal severe encephalopathy due to MECP2 mutations; severe neonatal-onset encephalopathy with microcephaly
Parent terms: is a X-linked recessive disease; is a physical disorder; is a X-Linked Intellectual Developmental Disorders
